# abnormal optic fissure morphology

Organism: Mus musculus
Source: Mouse Genome Informatics, Mammalian Phenotype annotations of single-gene genotypes

any structural anomaly of the ventral groove formed by invagination of the optic cup and its stalk by vascular mesenchyme from which the hyaloid vessels develop; a transient gap in the ventral margin of the developing optic cup that eventually closes to complete the eye wall inferiorly and enclose the hyaloid vessels in a canal in the optic stalk

Genes whose perturbation gives this phenotype (1):
- Vsx2 (visual system homeobox 2): Vsx2<or-J>/Vsx2<or-J> PMID:827941

Identifier: MP:0012534
Synonyms: abnormal choroid fissure morphology; abnormal choroidal fissure morphology; abnormal embryonic fissure morphology; abnormal fetal fissure morphology; abnormal foetal fissure morphology; abnormal retinal fissure morphology
Parent terms: is a abnormal eye development
